MAPK1IP1L
Homo sapiens, miEAA, miRTarBase mature

microRNAs (55):
hsa-miR-100-5p, hsa-miR-124-3p, hsa-miR-1282, hsa-miR-149-3p, hsa-miR-181a-5p, hsa-miR-1827, hsa-miR-1910-3p, hsa-miR-1911-5p, hsa-miR-193b-3p, hsa-miR-298, hsa-miR-30c-1-3p, hsa-miR-30c-2-3p, hsa-miR-3192-5p, hsa-miR-320a-3p, hsa-miR-320b, hsa-miR-320c, hsa-miR-320d, hsa-miR-3650, hsa-miR-374b-5p, hsa-miR-3929, hsa-miR-3937, hsa-miR-3942-3p, hsa-miR-4327, hsa-miR-4429, hsa-miR-4433a-3p,
hsa-miR-4478, hsa-miR-4534, hsa-miR-4633-3p, hsa-miR-4649-3p, hsa-miR-4693-3p, hsa-miR-4726-3p, hsa-miR-4728-5p, hsa-miR-485-5p, hsa-miR-490-3p, hsa-miR-4999-5p, hsa-miR-5707, hsa-miR-607, hsa-miR-6500-5p, hsa-miR-6511a-5p, hsa-miR-665, hsa-miR-6731-5p, hsa-miR-6785-5p, hsa-miR-6788-5p, hsa-miR-6799-5p, hsa-miR-6874-5p, hsa-miR-6878-5p, hsa-miR-6883-5p, hsa-miR-6884-5p, hsa-miR-7106-5p, hsa-miR-7160-5p,
hsa-miR-7851-3p, hsa-miR-8082, hsa-miR-8085, hsa-miR-887-5p, hsa-miR-92a-3p
